Organism: Homo sapiens
Source: Human Phenotype Ontology gene annotations

Genes with this phenotype in their diseases (136):
- ANOS1 (anosmin 1): hypogonadotropic hypogonadism 7 with or without anosmia (OMIM:146110, 1/1); Kallmann syndrome (ORPHA:478, occasional)
- AR (androgen receptor): Partial androgen insensitivity syndrome (ORPHA:90797, occasional); androgen insensitivity syndrome (OMIM:300068); Complete androgen insensitivity syndrome (ORPHA:99429, very frequent)
- ARL6 (ARF like GTPase 6): Bardet-Biedl syndrome 1 (OMIM:209900, 2/2)
- AXL (AXL receptor tyrosine kinase): hypogonadotropic hypogonadism 7 with or without anosmia (OMIM:146110, 1/1)
- BBS1 (Bardet-Biedl syndrome 1): Bardet-Biedl syndrome 1 (OMIM:209900, 2/2)
- BMP15 (bone morphogenetic protein 15): ovarian dysgenesis 2 (OMIM:300510, 2/2); 46,XX gonadal dysgenesis (ORPHA:243, very frequent)
- BMPR1B (bone morphogenetic protein receptor type 1B): acromesomelic dysplasia 3 (OMIM:609441, 1/1)
- BNC1 (basonuclin zinc finger protein 1): 46,XX gonadal dysgenesis (ORPHA:243, very frequent)
- BRD4 (bromodomain containing 4): Cornelia de Lange syndrome (ORPHA:199, occasional)
- CAV1 (caveolin 1): congenital generalized lipodystrophy type 3 (OMIM:612526)
- CCDC141 (coiled-coil domain containing 141): hypogonadotropic hypogonadism 7 with or without anosmia (OMIM:146110, 1/1); Kallmann syndrome (ORPHA:478, occasional)
- CCDC28B (coiled-coil domain containing 28B): Bardet-Biedl syndrome 1 (OMIM:209900, 2/2)
- CDON (cell adhesion associated, oncogene regulated): Pituitary stalk interruption syndrome (ORPHA:95496, occasional)
- CHD7 (chromodomain helicase DNA binding protein 7): Normosmic congenital hypogonadotropic hypogonadism (ORPHA:432, very frequent); hypogonadotropic hypogonadism 7 with or without anosmia (OMIM:146110, 1/1); Kallmann syndrome (ORPHA:478, occasional)
- CISD2 (CDGSH iron sulfur domain 2): Wolfram syndrome 2 (OMIM:604928)
- CLPP (caseinolytic mitochondrial matrix peptidase proteolytic subunit): Perrault syndrome 3 (OMIM:614129, 3/9)
- CPE (carboxypeptidase E): BDV syndrome (OMIM:619326, 2/2)
- CTDP1 (CTD phosphatase 1): congenital cataracts-facial dysmorphism-neuropathy syndrome (OMIM:604168, occasional)
- CYB5A (cytochrome b5 type A): 46,XY difference of sex development due to isolated 17,20-lyase deficiency (ORPHA:90796, very frequent)
- CYP17A1 (cytochrome P450 family 17 subfamily A member 1): 46,XY difference of sex development due to isolated 17,20-lyase deficiency (ORPHA:90796, very frequent); Congenital adrenal hyperplasia due to 17-alpha-hydroxylase deficiency (ORPHA:90793, frequent); congenital adrenal hyperplasia due to 17-alpha-hydroxylase deficiency (OMIM:202110)
- CYP19A1 (cytochrome P450 family 19 subfamily A member 1): Aromatase deficiency (ORPHA:91, very frequent); aromatase deficiency (OMIM:613546)
- DAP3 (death associated protein 3): Perrault syndrome 7 (OMIM:621101, 2/3)
- DCAF17 (DDB1 and CUL4 associated factor 17): Woodhouse-Sakati syndrome (OMIM:241080, 1/1)
- DCC (DCC netrin 1 receptor): Kallmann syndrome (ORPHA:478, occasional)
- DHH (desert hedgehog signaling molecule): 46,XY sex reversal 7 (OMIM:233420); 46,XY gonadal dysgenesis-motor and sensory neuropathy syndrome (OMIM:607080, 2/2); 46,XY gonadal dysgenesis-motor and sensory neuropathy syndrome (ORPHA:168563, very frequent)
- DHX37 (DEAH-box helicase 37): 46,XY partial gonadal dysgenesis (ORPHA:251510, very frequent); 46,XY sex reversal 11 (OMIM:273250, 2/9)
- DUSP6 (dual specificity phosphatase 6): Normosmic congenital hypogonadotropic hypogonadism (ORPHA:432, very frequent); hypogonadotropic hypogonadism 7 with or without anosmia (OMIM:146110, 1/1); Kallmann syndrome (ORPHA:478, occasional)
- EIF2B1 (eukaryotic translation initiation factor 2B subunit alpha): leukoencephalopathy with vanishing white matter 1 (OMIM:603896)
- EIF2B4 (eukaryotic translation initiation factor 2B subunit delta): leukoencephalopathy with vanishing white matter 4 (OMIM:620314, 1/2)
- EMX2 (empty spiracles homeobox 2): Normosmic congenital hypogonadotropic hypogonadism (ORPHA:432, very frequent); Kallmann syndrome (ORPHA:478, occasional)
- ERAL1 (Era like 12S mitochondrial rRNA chaperone 1): Perrault syndrome 6 (OMIM:617565, 1/2)
- ESR1 (estrogen receptor 1): Estrogen resistance syndrome (ORPHA:785, very frequent); estrogen resistance syndrome (OMIM:615363, 1/1)
- ESR2 (estrogen receptor 2): ovarian dysgenesis 8 (OMIM:618187, 1/1)
- FBXO11 (F-box protein 11): intellectual developmental disorder with dysmorphic facies and behavioral abnormalities (OMIM:618089, 1/20)
- FEZF1 (FEZ family zinc finger 1): hypogonadotropic hypogonadism 7 with or without anosmia (OMIM:146110, 1/1); hypogonadotropic hypogonadism 22 with or without anosmia (OMIM:616030, 1/1); Kallmann syndrome (ORPHA:478, occasional)
- FGF17 (fibroblast growth factor 17): Normosmic congenital hypogonadotropic hypogonadism (ORPHA:432, very frequent); hypogonadotropic hypogonadism 7 with or without anosmia (OMIM:146110, 1/1); Kallmann syndrome (ORPHA:478, occasional)
- FGF8 (fibroblast growth factor 8): Normosmic congenital hypogonadotropic hypogonadism (ORPHA:432, very frequent); hypogonadotropic hypogonadism 6 with or without anosmia (OMIM:612702, 2/5); hypogonadotropic hypogonadism 7 with or without anosmia (OMIM:146110, 1/1); 1 more
- FGFR1 (fibroblast growth factor receptor 1): Normosmic congenital hypogonadotropic hypogonadism (ORPHA:432, very frequent); hypogonadotropic hypogonadism 2 with or without anosmia (OMIM:147950); hypogonadotropic hypogonadism 7 with or without anosmia (OMIM:146110, 1/1); 1 more
- FIGLA (folliculogenesis specific bHLH transcription factor): premature ovarian failure 6 (OMIM:612310); 46,XX gonadal dysgenesis (ORPHA:243, very frequent)
- FLRT3 (fibronectin leucine rich transmembrane protein 3): hypogonadotropic hypogonadism 7 with or without anosmia (OMIM:146110, 1/1); Kallmann syndrome (ORPHA:478, occasional)
- FSHB (follicle stimulating hormone subunit beta): Isolated follicle stimulating hormone deficiency (ORPHA:52901, very frequent); hypogonadotropic hypogonadism 24 without anosmia (OMIM:229070, 2/2)
- FSHR (follicle stimulating hormone receptor): ovarian dysgenesis 1 (OMIM:233300); 46,XX gonadal dysgenesis (ORPHA:243, very frequent)
- GALT (galactose-1-phosphate uridylyltransferase): Classic galactosemia (ORPHA:79239, frequent)
- GATA3 (GATA binding protein 3): hypoparathyroidism-deafness-renal disease syndrome (OMIM:146255, 1/1)
- GATA4 (GATA binding protein 4): 46,XY partial gonadal dysgenesis (ORPHA:251510, very frequent)
- GDF9 (growth differentiation factor 9): premature ovarian failure 14 (OMIM:618014, 1/1)
- GNRH1 (gonadotropin releasing hormone 1): Normosmic congenital hypogonadotropic hypogonadism (ORPHA:432, very frequent); hypogonadotropic hypogonadism 12 with or without anosmia (OMIM:614841); hypogonadotropic hypogonadism 7 with or without anosmia (OMIM:146110, 1/1)
- GNRHR (gonadotropin releasing hormone receptor): Normosmic congenital hypogonadotropic hypogonadism (ORPHA:432, very frequent); hypogonadotropic hypogonadism 7 with or without anosmia (OMIM:146110, 1/1)
- GPR161 (G protein-coupled receptor 161): Pituitary stalk interruption syndrome (ORPHA:95496, occasional)
- HDAC8 (histone deacetylase 8): Cornelia de Lange syndrome (ORPHA:199, occasional)
- HERC2 (HECT and RLD domain containing E3 ubiquitin protein ligase 2): Prader-Willi syndrome (OMIM:176270, 1/7)
- HESX1 (HESX homeobox 1): Pituitary stalk interruption syndrome (ORPHA:95496, occasional); Kallmann syndrome (ORPHA:478, occasional)
- HROB (homologous recombination factor with OB-fold): Ovarian Dysgenesis 11 (OMIM:620897, 1/3)
- HS6ST1 (heparan sulfate 6-O-sulfotransferase 1): Normosmic congenital hypogonadotropic hypogonadism (ORPHA:432, very frequent); hypogonadotropic hypogonadism 7 with or without anosmia (OMIM:146110, 1/1); hypogonadotropic hypogonadism 15 with or without anosmia (OMIM:614880); 1 more
- HSD17B4 (hydroxysteroid 17-beta dehydrogenase 4): Perrault syndrome 1 (OMIM:233400)
- IL17RD (interleukin 17 receptor D): Kallmann syndrome (ORPHA:478, occasional)
- ITGA8 (integrin subunit alpha 8): renal hypodysplasia/aplasia 1 (OMIM:191830)
- KISS1 (KiSS-1 metastasis suppressor): Normosmic congenital hypogonadotropic hypogonadism (ORPHA:432, very frequent); hypogonadotropic hypogonadism 7 with or without anosmia (OMIM:146110, 1/1)
- KISS1R (KISS1 receptor): Normosmic congenital hypogonadotropic hypogonadism (ORPHA:432, very frequent); hypogonadotropic hypogonadism 8 with or without anosmia (OMIM:614837); hypogonadotropic hypogonadism 7 with or without anosmia (OMIM:146110, 1/1)
- LARS2 (leucyl-tRNA synthetase 2, mitochondrial): Perrault syndrome 4 (OMIM:615300, 6/10)
- LEP (leptin): Obesity due to congenital leptin deficiency (ORPHA:66628, very frequent); obesity due to congenital leptin deficiency (OMIM:614962)
- LEPR (leptin receptor): Obesity due to leptin receptor gene deficiency (ORPHA:179494, very frequent)
- LHX4 (LIM homeobox 4): Pituitary stalk interruption syndrome (ORPHA:95496, occasional)
- MAGEL2 (MAGE family member L2): Prader-Willi syndrome (OMIM:176270, 1/7); Prader-Willi syndrome due to paternal deletion of 15q11q13 type 2 (ORPHA:177904, frequent); Prader-Willi syndrome due to paternal deletion of 15q11q13 type 1 (ORPHA:177901, frequent); 2 more
- MAP3K1 (mitogen-activated protein kinase kinase kinase 1): 46,XY partial gonadal dysgenesis (ORPHA:251510, very frequent)
- MAU2 (MAU2 sister chromatid cohesion factor): Cornelia de Lange syndrome (ORPHA:199, occasional); Cornelia de Lange syndrome 7 (OMIM:621570, 1/1)
- MCM8 (minichromosome maintenance 8 homologous recombination repair factor): premature ovarian failure 10 (OMIM:612885)
- MCM9 (minichromosome maintenance 9 homologous recombination repair factor): 46,XX ovarian dysgenesis-short stature syndrome (OMIM:616185, 5/5)
- MGA (MAX dimerization protein MGA): Premature Ovarian Failure 26 (OMIM:621065, 5/28)
- MKRN3 (makorin ring finger protein 3): Prader-Willi syndrome (OMIM:176270, 1/7)
- MKRN3-AS1 (MKRN3 antisense RNA 1): Prader-Willi syndrome (OMIM:176270, 1/7)
- MRPS22 (mitochondrial ribosomal protein S22): ovarian dysgenesis 7 (OMIM:618117); 46,XX gonadal dysgenesis (ORPHA:243, very frequent)
- MSH4 (mutS homolog 4): 46,XX gonadal dysgenesis (ORPHA:243, very frequent)
- MSTO1 (misato mitochondrial distribution and morphology regulator 1): mitochondrial myopathy-cerebellar ataxia-pigmentary retinopathy syndrome (OMIM:617675); Mitochondrial myopathy-cerebellar ataxia-pigmentary retinopathy syndrome (ORPHA:502423, frequent)
- NDN (necdin, MAGE family member): Prader-Willi syndrome due to paternal deletion of 15q11q13 type 2 (ORPHA:177904, frequent); Prader-Willi syndrome due to paternal deletion of 15q11q13 type 1 (ORPHA:177901, frequent); Prader-Willi syndrome due to maternal uniparental disomy of chromosome 15 (ORPHA:98754, frequent)
- NDNF (neuron derived neurotrophic factor): hypogonadotropic hypogonadism 25 with anosmia (OMIM:618841, 1/1); Kallmann syndrome (ORPHA:478, occasional)
- NHLH2 (nescient helix-loop-helix 2): Normosmic congenital hypogonadotropic hypogonadism (ORPHA:432, very frequent)
- NIN (ninein): Seckel syndrome 7 (OMIM:614851, 2/2); Microcephalic primordial dwarfism, Dauber type (ORPHA:319675, frequent)
- NIPBL (NIPBL cohesin loading factor): Cornelia de Lange syndrome (ORPHA:199, occasional)
- NOBOX (NOBOX oogenesis homeobox): premature ovarian failure 5 (OMIM:611548, 3/12)
- NPAP1 (nuclear pore associated protein 1): Prader-Willi syndrome (OMIM:176270, 1/7)
- NR0B1 (nuclear receptor subfamily 0 group B member 1): 46,XY partial gonadal dysgenesis (ORPHA:251510, very frequent)
- NR5A1 (nuclear receptor subfamily 5 group A member 1): 46,XY partial gonadal dysgenesis (ORPHA:251510, very frequent); premature ovarian failure 7 (OMIM:612964, 4/9); 46,XX gonadal dysgenesis (ORPHA:243, very frequent)
- NSMF (NMDA receptor synaptonuclear signaling and neuronal migration factor): Normosmic congenital hypogonadotropic hypogonadism (ORPHA:432, very frequent); hypogonadotropic hypogonadism 7 with or without anosmia (OMIM:146110, 1/1)
- NUP107 (nucleoporin 107): ovarian dysgenesis 6 (OMIM:618078, 5/5); 46,XX gonadal dysgenesis (ORPHA:243, very frequent)
- OCA2 (OCA2 melanosomal transmembrane protein): Prader-Willi syndrome due to paternal deletion of 15q11q13 type 2 (ORPHA:177904, frequent); Prader-Willi syndrome due to paternal deletion of 15q11q13 type 1 (ORPHA:177901, frequent); Prader-Willi syndrome due to maternal uniparental disomy of chromosome 15 (ORPHA:98754, frequent)
- PCSK1 (proprotein convertase subtilisin/kexin type 1): obesity due to prohormone convertase I deficiency (OMIM:600955)
- PEX1 (peroxisomal biogenesis factor 1): Deafness-enamel hypoplasia-nail defects syndrome (ORPHA:3220, frequent)
- PEX6 (peroxisomal biogenesis factor 6): Deafness-enamel hypoplasia-nail defects syndrome (ORPHA:3220, frequent)
- PNPLA6 (patatin like domain 6, lysophospholipase): Boucher-Neuhauser syndrome (OMIM:215470, 5/5)
- POF1B (POF1B actin binding protein): premature ovarian failure 2B (OMIM:300604, 5/5)
- POLG (DNA polymerase gamma, catalytic subunit): progressive external ophthalmoplegia with mitochondrial DNA deletions, autosomal dominant 1 (OMIM:157640)
- POLR3H (RNA polymerase III subunit H): 46,XX gonadal dysgenesis (ORPHA:243, very frequent)
- POR (cytochrome p450 oxidoreductase): Congenital adrenal hyperplasia due to cytochrome P450 oxidoreductase deficiency (ORPHA:95699, occasional); Antley-Bixler syndrome with genital anomalies and disordered steroidogenesis (OMIM:201750, 1/3)
- PPARG (peroxisome proliferator activated receptor gamma): PPARG-related familial partial lipodystrophy (ORPHA:79083, very rare); PPARG-related familial partial lipodystrophy (OMIM:604367, 1/2)
- PROK2 (prokineticin 2): Normosmic congenital hypogonadotropic hypogonadism (ORPHA:432, very frequent); hypogonadotropic hypogonadism 4 with or without anosmia (OMIM:610628); hypogonadotropic hypogonadism 7 with or without anosmia (OMIM:146110, 1/1); 1 more
- PROKR2 (prokineticin receptor 2): Normosmic congenital hypogonadotropic hypogonadism (ORPHA:432, very frequent); hypogonadotropic hypogonadism 3 with or without anosmia (OMIM:244200); hypogonadotropic hypogonadism 7 with or without anosmia (OMIM:146110, 1/1); 2 more
- PRORP (protein only RNase P catalytic subunit): combined oxidative phosphorylation deficiency 54 (OMIM:619737, 3/8)
- PSMC3IP (PSMC3 interacting protein): ovarian dysgenesis 3 (OMIM:614324, 5/5); 46,XX gonadal dysgenesis (ORPHA:243, very frequent)
- PWAR1 (Prader Willi/Angelman region RNA 1): Prader-Willi syndrome (OMIM:176270, 1/7)
- PWRN1 (Prader-Willi region non-protein coding RNA 1): Prader-Willi syndrome (OMIM:176270, 1/7)
- RAD21 (RAD21 cohesin complex component): Cornelia de Lange syndrome (ORPHA:199, occasional)
- RNF216 (ring finger protein 216): cerebellar ataxia-hypogonadism syndrome (OMIM:212840, 1/4)
- ROBO1 (roundabout guidance receptor 1): Pituitary stalk interruption syndrome (ORPHA:95496, occasional)
- SEMA3A (semaphorin 3A): hypogonadotropic hypogonadism 7 with or without anosmia (OMIM:146110, 1/1); hypogonadotropic hypogonadism 16 with or without anosmia (OMIM:614897, 1/1); Kallmann syndrome (ORPHA:478, occasional)
- SEMA3E (semaphorin 3E): hypogonadotropic hypogonadism 7 with or without anosmia (OMIM:146110, 1/1)
- SIM1 (SIM bHLH transcription factor 1): SIM1-related Prader-Willi-like syndrome (ORPHA:398079, frequent)
- SMC1A (structural maintenance of chromosomes 1A): Cornelia de Lange syndrome (ORPHA:199, occasional)
- SMC3 (structural maintenance of chromosomes 3): Cornelia de Lange syndrome (ORPHA:199, occasional)
- SMCHD1 (structural maintenance of chromosomes flexible hinge domain containing 1): arhinia, choanal atresia, and microphthalmia (OMIM:603457)
- SNHG14 (small nucleolar RNA host gene 14): Prader-Willi syndrome (OMIM:176270, 1/7)
- SNORD115-1 (small nucleolar RNA, C/D box 115-1): Prader-Willi syndrome (OMIM:176270, 1/7)
- SNORD116-1 (small nucleolar RNA, C/D box 116-1): Prader-Willi syndrome (OMIM:176270, 1/7)
- SNRPN (small nuclear ribonucleoprotein polypeptide N): Prader-Willi syndrome due to paternal deletion of 15q11q13 type 2 (ORPHA:177904, frequent); Prader-Willi syndrome due to paternal deletion of 15q11q13 type 1 (ORPHA:177901, frequent); Prader-Willi syndrome due to maternal uniparental disomy of chromosome 15 (ORPHA:98754, frequent)
- SOHLH1 (spermatogenesis and oogenesis specific basic helix-loop-helix 1): ovarian dysgenesis 5 (OMIM:617690, 4/4)
- SOX10 (SRY-box transcription factor 10): hypogonadotropic hypogonadism 7 with or without anosmia (OMIM:146110, 1/1); Kallmann syndrome (ORPHA:478, occasional)
- SOX9 (SRY-box transcription factor 9): 46,XY partial gonadal dysgenesis (ORPHA:251510, very frequent)
- SPIDR (scaffold protein involved in DNA repair): 46,XX gonadal dysgenesis (ORPHA:243, very frequent); ovarian dysgenesis 9 (OMIM:619665, 3/3)
- SPRY4 (sprouty RTK signaling antagonist 4): Normosmic congenital hypogonadotropic hypogonadism (ORPHA:432, very frequent); hypogonadotropic hypogonadism 7 with or without anosmia (OMIM:146110, 1/1); Kallmann syndrome (ORPHA:478, occasional)
- SRA1 (steroid receptor RNA activator 1): hypogonadotropic hypogonadism 7 with or without anosmia (OMIM:146110, 1/1)
- SRY (sex determining region Y): 46,XY partial gonadal dysgenesis (ORPHA:251510, very frequent); 46,XY sex reversal 1 (OMIM:400044, 1/1)
- STAG3 (STAG3 cohesin complex component): premature ovarian failure 8 (OMIM:615723, 4/5)
- SYCE1 (synaptonemal complex central element protein 1): premature ovarian failure 12 (OMIM:616947)
- TAC3 (tachykinin precursor 3): Normosmic congenital hypogonadotropic hypogonadism (ORPHA:432, very frequent); hypogonadotropic hypogonadism 10 with or without anosmia (OMIM:614839); hypogonadotropic hypogonadism 7 with or without anosmia (OMIM:146110, 1/1)
- TACR3 (tachykinin receptor 3): Normosmic congenital hypogonadotropic hypogonadism (ORPHA:432, very frequent); hypogonadotropic hypogonadism 11 with or without anosmia (OMIM:614840); hypogonadotropic hypogonadism 7 with or without anosmia (OMIM:146110, 1/1); 1 more
- TP63 (tumor protein p63): premature ovarian failure 21 (OMIM:620311, 7/17); Limb-mammary syndrome (ORPHA:69085, very rare)
- TRMT10A (tRNA methyltransferase 10A): microcephaly, short stature, and impaired glucose metabolism 1 (OMIM:616033, 1/3)
- TWNK (twinkle mtDNA helicase): Perrault syndrome 5 (OMIM:616138)
- VAMP7 (vesicle associated membrane protein 7): 46,XY partial gonadal dysgenesis (ORPHA:251510, very frequent)
- WDR11 (WD repeat domain 11): Normosmic congenital hypogonadotropic hypogonadism (ORPHA:432, very frequent); hypogonadotropic hypogonadism 7 with or without anosmia (OMIM:146110, 1/1); hypogonadotropic hypogonadism 14 with or without anosmia (OMIM:614858); 2 more
- WNT4 (Wnt family member 4): mullerian aplasia and hyperandrogenism (OMIM:158330, 1/1); Müllerian aplasia and hyperandrogenism (ORPHA:247768, very frequent)
- WT1 (WT1 transcription factor): Frasier syndrome (OMIM:136680, 3/3); 46,XY partial gonadal dysgenesis (ORPHA:251510, very frequent); Frasier syndrome (ORPHA:347, very frequent)
- WWOX (WW domain containing oxidoreductase): 46,XY partial gonadal dysgenesis (ORPHA:251510, very frequent)
- YARS1 (tyrosyl-tRNA synthetase 1): neurologic, endocrine, and pancreatic disease, multisystem, infantile-onset 2 (OMIM:619418, 1/1)
- ZFPM2 (zinc finger protein, FOG family member 2): 46,XY partial gonadal dysgenesis (ORPHA:251510, very frequent)
- ZSWIM7 (zinc finger SWIM-type containing 7): ovarian dysgenesis 10 (OMIM:619834, 2/2); 46,XX gonadal dysgenesis (ORPHA:243, very frequent)

Phenotype: Primary amenorrhea
Identifier: HP:0000786
Parent terms: is a Amenorrhea
